GO term: mitochondrial proton-transporting ATP synthase complex binding
Species: Sus scrofa
Database: Gene Ontology annotations
Description: Binding to a mitochondrial proton-transporting ATP synthase complex.
Identifier: GO:0140260
Parent terms: is a protein-containing complex binding
Aspect: molecular function
Evidence codes: IEA electronic annotation

Genes annotated directly (2):
- ATP5IF1 (ATP synthase inhibitory factor subunit 1): enables, IEA
- TMEM70 (transmembrane protein 70): enables, IEA
